microRNA family (representative): cel-miR-58
Species: Caenorhabditis elegans
Database: TargetScan Worm 6.2
Method: predicted from conserved seed matches in 3' UTRs; 8mer sites are usually the strongest, then 7mer-m8 and 7mer-A1

Predicted targets with a conserved site (493):
nspb-6, C46F11.4, T24B8.3, ccf-1, nlp-53, lin-24, ZC250.4, C09B8.8, seb-3, DnaJ, F54C1.1, ari-2, ZK1010.8, mxl-3, toh-1, cyb-2.2, suro-1, C02F5.13, F49E12.12, dnj-23, F13B12.6, flp-18, htz-1, mfsd-6, F41B4.3,
scd-2, Y37A1B.7, F48C5.2, mig-6, ZK858.5, ZK863.1, snf-1, dgk-5, zipt-3, flh-2, F58D5.5, ntl-2.2, lin-2, C16E9.2, ivd-1, slcf-1, tsp-20, F40F4.7, nep-26, ghi-1, vps-72, cdh-9, nhr-47, F32D8.3, K10H10.4,
F11A10.5, swt-1, T24B8.7, F47B7.2, B0464.6, F59B10.4, dnj-20, sax-3, mcm-7, C27B7.2, alr-1, ddr-1, pmk-2, nssp-16, snr-3, K05C4.7, R05H11.2, pqn-70, pges-2, nhr-120, natc-1, lin-1, die-1, hda-1, dec-7,
rab-37, T24C12.4, F23F12.12, snrp-27, srr-8, nas-4, snrp-40.1, gtbp-1, ogt-1, M01H9.2, nas-7, C37H5.13, col-99, C10B5.3, trr-1, clec-89, dop-5, M28.8, C32D5.7, ife-3, pdl-1, pdtf-1, twk-24, F25G6.9, T10B5.4,
dhhc-14, psf-1, dre-1, tbp-1, dpy-28, ttr-23, unc-30, fibrulin-1D, ptr-10, cfz-2, flp-10, calu-2, H01G02.3, clip-1, K08E4.3, hlh-10, mab-5, F32H5.3, C49F5.8, mbl-1, Y42A5A.1, deg-1, Calmodulin, pho-12, gbb-1,
jnk-1, C27D8.3, F10B5.2, nlp-14, permease, snr-6, npax-2, gtnt-37, rilp-1, sox-4, madf-4, cah-5, K08E4.2, wapl-1, T12G3.4, lsy-22, C09F12.3, ckk-1, ZK816.1, fcmt-1, mcm-6, flp-11, col-186, siss-1, C05E11.7,
C47G2.4, F28F5.6, tbc-18, rgs-4, swd-2.2, exos-2, fkh-9, his-72, swan-1, gpa-7, gpc-1, K03A11.6, F18E3.11, best-23, gtr-1, gex-5, F57B1.6, slc-25A29, T01B10.5, gck-4, H13N06.2, F11E6.9, dct-5, unc-16, osm-11,
B0563.6, mfsd-13.2, set-1, hum-2, ptc-1, hpo-30, tppp-1, F18E3.13, ddx-17, Msi3p, shw-3, mcm-3, slc-17.8, inx-18, npax-3, rpb-4, cdc-26, B0457.2, rbm-3.2, F56D3.1, K11H3.5, capg-2, bir-1, tyra-3, magu-3,
lgc-40, F32G8.3, C34F6.1, F41E6.1, hmt-1, cra-1, nhr-138, C46H11.10, cnt-2, R03G5.7, dbd-15, K08B5.1, hse-5, hsp-1, B0507.3, B0410.3, xpo-1, ZK792.4, dyc-1, ptr-14, tag-89, F27C1.2, aexr-3, nep-21, mkk-4,
ceh-44, tbcb-1, mcm-5, W01A11.7, fubl-2, B0361.9, ubq-1, rpa-1, mix-1, tag-52, nhr-66, nssp-46, kxd-1, gei-6, lsm-7, egl-1, htt-1, pag-3, met-1, sqr-1, pkc-2, ZK809.5, rad-54.L, ser-2, chd-7,
hum-1, srx-45, oct-1, F18E3.12, Y71G10AR.1, chts-1, adt-1, C44B7.7, H20J04.6, srv-1, rha-1, tag-297, srr-10, hsr-9, cpsf-3, ifbp-1, pfut-1, col-115, F36H2.5, rpb-3, rbm-3.1, gck-2, cnc-4, fkb-6, mab-20,
ceh-20, R09F10.3, F26A10.2, rars-2, rnr-2, evl-20, gar-3, pac-1, rbbp-5, igeg-2, ugt-8, elof-1, C31H5.5, cyb-1, Y9C2UA.1, slc-36.2, pqn-35, C48E7.6, frm-3, glit-1, hrpk-1, trpa-2, atat-2, nlp-67, npr-27,
F58H1.7, K07B1.4, snu-23, C06G4.6, ceh-48, F46H5.2, hyl-1, cids-1, lips-10, top-2, sipa-1, moa-2, glb-2, nspe-1, esterase, lem-3, ceh-30, dnj-30, gpla-1, C40H5.2, jmjd-1.2, Neprilysin, frm-10, cdk-4, F40F8.11,
dgk-2, ace-4, aat-3, unc-130, tyr-2, pen-2, C17G10.7, F23B12.4, nhr-40, ZK669.5, daam-1, nlp-8, lag-2, mep-1, F11D5.1, Y49G5B.1, figl-1, ins-1, zag-1, K02A2.5, pgp-9, cya-1, hira-1, ldb-1, AH9.1,
F23F1.4, ntl-2.1, rig-1, lsm-8, srr-9, rsp-1, nhr-25, cpsf-2, nfki-1, F28H1.1, isw-1, let-756, Y47D3B.3, T01C3.11, hmg-1.1, ttx-3, air-2, F12A10.9, bcl-7, bre-3, ZC449.4, mfsc-1, B0336.13, gpb-1, swsn-6,
otpl-7, dbl-1, rpb-9, F20D6.10, T18D3.6, vps-36, sel-12, pcn-1, Y34B4A.7, F10E7.11, set-2, symk-1, kpc-1, lron-12, mrpl-24, T26A5.6, ZK470.2, gfl-1, Y38C1AA.1, gon-2, dop-2, rpm-1, W01C8.5, ZK180.5, pde-3,
lips-5, lin-52, B0454.6, T16G1.2, wdr-5.1, M01A8.1, bgnt-1.2, K07F5.12, clc-7, rpb-7, ZK287.1, txdc-9, egli-1, dma-1, oac-14, clh-2, rbm-26, Y53F4B.27, paqr-3, akap-1, hil-3, ccpp-1, D1053.3, aex-6, ins-17,
ccd-5, smp-1, M106.2, samp-1, plk-1, mnm-2, hsp-90, T04F8.9, mcm-4, C06E2.1, C01F1.5, ippk-1, eat-4, folt-3, vbh-1, acl-14, cnc-3, casy-1, hst-6, dhs-27, C15C6.1, nhr-4, cpg-19, set-4, let-4,
fust-1, nspe-2, grl-4, C34D1.4, K11C4.2, nhr-68, bgnt-1.1, lgc-41, unc-42, gld-2, maco-1, C14A4.12, npr-21, unc-84, csn-6, cho-1, H10E21.5, F11A10.6, srsy-2, lron-1, mdt-26, pqn-89, ham-3, cgh-1, sta-1,
hrg-4, nmtn-1, mec-8, F28E10.1, F46C8.8, pcaf-1, egrh-1, cyn-11, sssh-1, Y44A6D.3, elo-3, R07G3.7, myosin, C50B8.4, ifet-1, nas-3, T01C3.2, cutl-15
